Organism: Mus musculus
Source: Enrichr library MGI Mammalian Phenotype 2017
Set type: genes associated with a phenotype

Genes (10):
Bcam Cftr Cldn15 Epcam Foxl1 Lipa Mmachc Nkx2-3 Ptk6 Smtn

Gene list: MP:0004002 abnormal jejunum morphology
